Organism: Homo sapiens
Source: Harmonizome dataset HMDB Metabolites of Enzymes
Set type: metabolite
Association: protein-metabolite associations by manual literature curation
Measurement: association by literature curation

Genes (80):
PITPNM2 ATP8A2 PITPNM1 PTEN PIGX PIGS PIGQ PIGM PIGY PLCXD1 PLA1A ATP10D PIK3CD PITPNB CAVIN2 ACAP1 ATP9A ATP8A1 PIK3C3 ATP8B3 PLSCR4 PLSCR3 PLCB1 PIGL ATP8B4
PIP4P2 ASAP1 PLSCR2 PLCB3 INPP5D PIK3CA PITPNM3 PIGT PIGH PTDSS1 PIGN PIGV PIGU PIGA PIK3CG PISD TPTE2 PTDSS2 PIP4P1 ATP11B ATP11A ATP10A PLCH2 PLCB2 INPPL1
PIGZ PIGO PLCD3 PLCG2 PLSCR1 PLCZ1 PLEKHA8 PLCD4 ATP11C PLCG1 PITPNC1 PLCH1 PIGC ATP8B2 PIGW PLSCR5 PIGG PIK3CB PREX1 PIGF PLCB4 ATP8B1 PLTP ATP10B PLCE1
PIGB PLCXD2 PLCD1 PITPNA PLCXD3

Gene set: PIP(18:1(9Z)/18:0)
Link: http://www.hmdb.ca/metabolites/HMDB09972
